Organism: Homo sapiens
Source: miEAA, NPInter mature

microRNAs (2):
hsa-miR-125b-5p, hsa-miR-331-3p

microRNA set: DYNC2H1
